Organism: Homo sapiens
Source: Enrichr library Rummagene signatures
Set type: gene sets mined from supplementary tables of open-access papers
Resource: https://rummagene.com/

Labelled down (1549):
AAAS, AADAT, AAK1, AANAT, ABCB6, ABCC5, ABCD3, ABCG2, ABHD15, ABHD4, ABI3, ABLIM3, ACAD10, ACAD11, ACAD8, ACAD9, ACADM, ACADS, ACADSB, ACADVL, ACAT1, ACBD4, ACBD6, ACBD7, ACHE,
ACOT1, ACOT13, ACOT2, ACP1, ACP4, ACP5, ACP6, ACSF2, ACSS2, ACSS3, ACTR1B, ACTR6, ACYP2, ADAM28, ADD3, ADGRF5, ADH5, ADK, ADSS1, AFDN, AFMID, AGA, AGBL5, AGO1, AGPAT2,
AGPAT5, AHI1, AIFM1, AIFM2, AK1, AK8, AKAP6, AKR1B1, AKT3, ALAD, ALDH3A2, ALDH5A1, ALDH6A1, ALDH7A1, ALDOC, ALG10, ALG10B, ALG14, ALG8, ALG9, ALKBH7, ALOX5, ALS2, ALS2CL, AMACR,
ANGPTL4, ANK3, ANKRD26, ANKRD29, ANKRD50, ANLN, AP1S1, APEH, APOE, APP, ARFIP1, ARFIP2, ARHGAP11A, ARHGAP19, ARHGAP24, ARHGAP39, ARHGEF16, ARHGEF26, ARL3, ARL6, ARL6IP5, ARMC2, ARMC9, ARRDC3, ARSK,
ASAP2, ASF1B, ASGR2, ASL, ASPA, ASPH, ASPM, ATAD2, ATAD5, ATG4A, ATG4C, ATOX1, ATP5IF1, ATP5MC1, ATP5PF, ATP5PO, ATP6V0D2, ATP8B1, ATRAID, ATXN10, AURKA, AURKB, AUTS2, B3GALNT2, B3GLCT,
B4GALT2, B4GALT6, B9D1, BACE1, BAIAP2, BBS12, BBS2, BBS5, BCAM, BCAT1, BCKDHB, BCL2L14, BDH2, BET1, BEX1, BEX2, BGN, BICDL1, BIRC5, BLNK, BLVRA, BLVRB, BOLA1, BOLA3, BORCS8-MEF2B,
BRCA1, BRCA2, BRIP1, BSCL2, BTBD10, BUB1B, BUB1B-PAK6, C1QA, C1QB, C1QC, C1QL1, C1QTNF1, CACNA1F, CADM1, CALCOCO1, CALD1, CALML4, CAMK1, CAPN5, CARMIL1, CARNS1, CARS2, CASKIN2, CAT, CAVIN1,
CBLB, CBR1, CBX2, CCDC14, CCDC149, CCDC152, CCDC18, CCDC28A, CCDC34, CCDC50, CCDC88A, CCHCR1, CCL24, CCN2, CCNA2, CCNB1, CCNB2, CCNB3, CCNE1, CCNF, CCNG1, CD109, CD36, CD5L, CD68,
CD84, CDC14B, CDC14C, CDC20, CDC23, CDC25A, CDC25B, CDC25C, CDC42BPA, CDC42BPB, CDC42EP1, CDCA3, CDCA4, CDCA8, CDH23, CDK1, CDK5, CDKN2C, CDR2L, CDT1, CENPE, CENPF, CENPH, CENPI, CENPL,
CENPO, CENPQ, CENPT, CENPU, CEP164, CEP250, CEP41, CEP44, CEP55, CEP97, CETN3, CFAP36, CFAP53, CGREF1, CH25H, CHCHD10, CHD5, CHEK1, CHPF, CHPT1, CHST10, CHST14, CHTF18, CHURC1-FNTB, CIAO1,
CIB1, CIDEA, CIP2A, CISD1, CIT, CIZ1, CKAP2, CKAP5, CKS1B, CKS2, CLASP1, CLCN4, CLDN12, CLDN3, CLDN4, CLSPN, CLSTN1, CLU, CLYBL, CMPK1, CNOT12, CNPY2, CNPY4, COL5A1, COL8A2,
COMMD10, COMMD4, COPZ2, COQ10A, COQ3, COQ4, COQ5, COQ8A, COX15, COXFA4L2, CPA3, CPM, CPPED1, CPT1B, CPT2, CRCP, CREB3L3, CREG1, CROT, CRTAP, CRYAB, CRYBB1, CRYZ, CSE1L, CTPS1,
CTSK, CTSL, CTSO, CTSV, CTTN, CXADR, CXCL5, CXCL6, CYB5A, CYB5D2, CYB5R3, CYP20A1, CYP27A1, CYP2R1, CYP2U1, DAB2, DARS2, DBN1, DBP, DBT, DCLRE1A, DCLRE1B, DCTD, DCTPP1, DCXR,
DDAH2, DDHD2, DDIAS, DDR1, DECR1, DECR2, DENND1B, DENND4C, DFFA, DGCR6, DGCR6L, DGKH, DHFR, DHFR2, DHX40, DHX57, DIAPH3, DICER1, DIP2A, DIS3L, DLAT, DLD, DLG5, DLGAP5, DMD,
DNAAF5, DNAH9, DNAJB4, DNAJC10, DNAJC12, DNAJC15, DNAJC18, DNAL1, DNASE2, DNM1, DOCK6, DOLPP1, DONSON, DPCD, DPY30, DRC11, DRC4, DROSHA, DSC2, DSN1, DSTN, DTX4, DTYMK, DUSP15, DUSP19,
DUSP7, DUT, DYNC2I1, DYNC2I2, DYNLT3, DZIP3, EBF4, EBP, EBPL, ECH1, ECHDC1, ECHDC2, ECHDC3, ECHS1, ECI1, ECI2, ECT2, EDEM2, EDN1, EDNRB, EEF1A2, EEPD1, EFCAB11, EFCAB7, EHHADH,
EID1, EIF5A2, ELAC1, ELF3, ELMOD2, ELOF1, EMC9, ENPP1, EPHX3, EPM2A, EPS8, EPS8L2, ERCC6L, ERI2, ERI3, ESCO2, ESD, ESRP2, ETAA1, ETFA, ETFDH, ETFRF1, ETHE1, ETV1, EVPL,
EXO5, F2RL2, FAABTP, FAAP100, FABP3, FABP4, FABP5, FABP5P3, FADS3, FADS6, FAH, FAHD2A, FAHD2B, FAIM, FAM120C, FAM161A, FAM162A, FAM171A2, FAM174A, FAM185A, FAM219A, FAM234A, FAM234B, FAN1, FANCA,
FANCC, FANCD2, FANCI, FASTKD2, FBXL2, FBXL6, FBXL8, FBXW4, FCGBP, FCGRT, FCRL1, FCRL2, FDX1, FECH, FERMT1, FGD1, FGFRL1, FH, FIG4, FIGNL1, FILIP1L, FKBP14, FKBP3, FKBP7, FKBP9,
FKTN, FLAD1, FLYWCH1, FMNL2, FMO5, FN3KRP, FNTB, FOCAD, FOLR1, FOLR2, FOLR3, FOXO1, FPGT, FRS3, FSD1L, FTL, FUCA1, FUCA2, FUT8, FZD5, GALE, GALK2, GALM, GALT, GARIN1A,
GARIN1B, GAS6, GATM, GCC2, GCDH, GCLM, GCNT1, GCSH, GDAP1, GDE1, GDF1, GDPD5, GEM, GEN1, GET1, GFM1, GFRA2, GGACT, GGCX, GGH, GINS1, GLE1, GLP1R, GLT8D1, GMDS,
GMNN, GMPS, GNB5, GNG2, GNS, GOLGB1, GOLM2, GOLPH3L, GORASP1, GOT2, GPAM, GPC1, GPD1L, GPNMB, GPR137, GPR157, GPR180, GPR34, GPT, GPX7, GRHL3, GRSF1, GSR, GSTCD, GSTK1,
GSTM1, GSTM5, GSTO1, GSTP1, GTF2I, GTF2IRD1, GTPBP10, GTPBP8, GTSE1, GUF1, GUSB, H1-0, H1-10, H1-3, HACD3, HACD4, HACL1, HACL2, HADH, HADHA, HADHB, HAT1, HAUS4, HAUS6, HCFC1R1,
HCN2, HCRTR1, HDAC6, HDAC9, HDDC3, HEBP1, HELLS, HEXA, HGF, HIBADH, HILPDA, HINT2, HIPK2, HIRIP3, HJURP, HLTF, HMBS, HMGB2, HMGN1, HMMR, HNMT, HOGA1, HOXB3, HOXB4, HP,
HPR, HPS3, HS1BP3, HSD17B4, HSDL2, HSF2BP, HSPB6, HTATIP2, HTRA1, HYKK, ICA1, ICE2, IDE, IDH1, IDH3B, IDS, IDUA, IER3IP1, IFT122, IFT140, IFT172, IFT22, IFT38, IFT43, IFT46,
IFT57, IFT74, IGF1, IL11RA, IL12RB2, IL17B, IL36A, IMMP1L, IMMP2L, IMPA2, IMPDH2, INTS11, INTS7, INVS, IPO11, IQGAP3, IRS1, IRX5, ITGA2, ITGA6, ITGB3, ITGB5, ITPR3, IVD, JAM3,
JCHAIN, KANK1, KATNB1, KCNC1, KCNN4, KDELR1, KDELR3, KIAA0319L, KIAA0586, KIAA1614, KIF11, KIF14, KIF15, KIF18A, KIF18B, KIF1B, KIF20A, KIF20B, KIF22, KIF27, KIF2C, KIF3C, KIF4A, KIF4B, KIFAP3,
KIFC1, KIZ, KLHDC1, KLHL23, KLHL7, KLHL9, KNTC1, KPNA2, KRT7, KRT79, L2HGDH, LACTB2, LAMA3, LAMA5, LAMB2, LAMC1, LANCL1, LAT, LATS1, LBH, LDLRAP1, LEPROT, LGALS1, LGALS3, LGALSL,
LGMN, LHPP, LIAS, LIG1, LIMA1, LIMS2, LIN9, LINS1, LIPA, LIX1L, LMAN2L, LMCD1, LNP1, LNX2, LPAR2, LPAR5, LPCAT3, LPIN3, LRBA, LRP3, LRR1, LRRC20, LRRC28, LRRC40, LRRC66,
LRRC71, LRRN4CL, LRSAM1, LSM3, LTA4H, LTBP2, LXN, LYPD3, LYPD5, LYPLAL1, LYRM2, LYRM7, LZTFL1, MAD2L1, MAGED1, MAGED2, MAGEH1, MAN1C1, MAN2C1, MANSC1, MAPKBP1, MAPRE3, MARK1, MBD4, MBIP,
MBLAC1, MBNL2, MBNL3, MCCC1, MCCC2, MCFD2, MCM10, MCM2, MCM3, MCM4, MCM5, MCM6, MCOLN1, MCRIP2, MCTS1, MCUR1, MDH1, MDH2, MEA1, MEF2B, MEGF8, MEIS1, MELK, METTL15, METTL15P1,
METTL17, METTL18, METTL5, METTL8, MGST2, MGST3, MICAL3, MICOS10-NBL1, MIF, MIGA1, MINK1, MINPP1, MIS18BP1, MKI67, MKS1, MLYCD, MMD, MMP14, MMP19, MMP9, MMS22L, MMUT, MND1, MOGAT1, MORN2,
MORN4, MOSPD1, MPC2, MPHOSPH9, MPI, MPND, MPO, MPPE1, MRAS, MRPL10, MRPL11, MRPL18, MRPL19, MRPL2, MRPL22, MRPL3, MRPL30, MRPL37, MRPL39, MRPL48, MRPL51, MRPL9, MRPS14, MRPS21, MRPS23,
MSH2, MSH6, MSR1, MSRA, MSRB2, MST1, MST1L, MT1X, MT2A, MTA3, MTHFD1, MTHFSD, MTMR1, MTMR11, MTR, MTUS1, MTX3, MVB12A, MYCBPAP, MYH14, MYL9, MYO1B, MYO1D, MYO1E, MYO1G,
MYO6, N4BP2, NAAA, NACAD, NADK2, NANS, NASP, NAXE, NBL1, NCAPD3, NCAPG, NCAPG2, NCDN, NCEH1, NCKIPSD, NDC1, NDC80, NDRG2, NDRG3, NDST1, NDUFA10, NDUFA11, NDUFA13, NDUFA5, NDUFA7,
NDUFA8, NDUFAF1, NDUFAF2, NDUFB6, NDUFC2, NDUFC2-KCTD14, NDUFS1, NDUFS2, NDUFS5, NDUFV1, NECAB3, NEDD1, NEK1, NEK3, NENF, NEU3, NFU1, NHSL3, NIPA1, NIPSNAP1, NIPSNAP2, NIPSNAP3A, NIPSNAP3B, NKAP, NKG7,
NLGN2, NLRX1, NME4, NMRAL1, NNT, NOXA1, NPEPL1, NPL, NQO1, NR2F6, NRTN, NSD2, NSUN6, NT5DC2, NT5DC3, NT5M, NTN4, NUBPL, NUCB2, NUCKS1, NUDT12, NUDT13, NUDT14, NUDT19, NUDT22,
NUF2, NUMBL, NUP35, NUP43, NXN, NYNRIN, OCEL1, OCIAD2, ODAD3, ODF2L, OGG1, OMA1, OPLAH, ORMDL2, OSBPL1A, OSBPL7, OXCT1, OXSM, OXT, P2RX3, P2RX7, P4HA2, P4HTM, PABPC4, PACC1,
PACRGL, PACS1, PAICS, PAK6, PALB2, PAPPA, PARD6G, PARK7, PARP1, PARP2, PARVB, PASK, PBK, PBX4, PCBD1, PCCA, PCCB, PCDHGC3, PCGF6, PCLAF, PCP4L1, PCTP, PCYOX1, PCYOX1L, PDE1B,
PDE4DIP, PDE7B, PDE9A, PDGFB, PDHB, PDK2, PDK4, PDLIM4, PDLIM5, PEAR1, PEBP1, PECR, PEDS1, PEDS1-UBE2V1, PF4, PF4V1, PFAS, PFN2, PGAP6, PGD, PGM1, PGM2L1, PGPEP1, PHC1, PHF14,
PHGDH, PHOSPHO1, PHPT1, PHYH, PIGK, PIGP, PIGQ, PIGS, PIGY, PIK3R2, PIR, PKIG, PKP3, PKP4, PLA2G12A, PLA2G15, PLA2R1, PLCB4, PLCD1, PLCG1, PLD2, PLD3, PLEKHA6, PLEKHA8, PLEKHA8P1,
PLEKHN1, PLIN2, PLIN3, PLK4, PLOD2, PLPP1, PLPP3, PLS3, PLXDC1, PM20D1, PMM1, PMP22, PNPLA2, POC1A, POC1B, POGLUT1, POGLUT2, POGLUT3, POLA1, POLD2, POLDIP2, POLE, POLE2, POLQ, POLR2G,
POMGNT1, PON2, PPA2, PPARA, PPARG, PPBP, PPDPF, PPEF1, PPIL3, PPL, PPM1K, PPP1R13L, PPP1R16A, PPP1R21, PPP1R26, PPP1R3C, PPP2R5D, PPP3CC, PRC1, PRCP, PRDX1, PRDX2, PRDX3, PREPL, PRIM1,
PRIM2, PRKAR2B, PRKCA, PRR12, PRXL2A, PRXL2B, PRXL2C, PSD3, PSMB5, PSMD5, PSMD9, PSMG4, PTDSS1, PTER, PTGR3, PTK7, PTOV1, PTPN21, PTPN4, PTPRF, PTPRK, PTTG1, PTTG2, PTTG3P, PWP1,
PYROXD2, QDPR, QPCTL, R3HCC1, RAB30, RAB38, RAB3IL1, RAB42, RABAC1, RABGGTA, RACGAP1, RAD18, RAD50, RAD51, RAD51B, RAD54L, RALBP1, RALGAPA1, RALGPS1, RALGPS2, RANBP6, RANGRF, RAPGEF3, RARRES1, RASGRP1,
RASGRP3, RASL10A, RBBP9, RBFOX2, RBL1, RBM11, RBMS2, RCN1, RDM1, RECQL4, RECQL5, REPS2, REXO2, RFC2, RFC3, RFC4, RFWD3, RGN, RGS12, RGS20, RHOBTB2, RHOBTB3, RILPL1, RIMKLA, RINT1,
RNASE1, RNASEH2A, RNASEH2C, RND2, RNF128, RNF130, RNF170, RNF214, RNPEP, RORA, RPA1, RPA3, RPAP1, RPGRIP1L, RRAS2, RRM1, RRM2, RSPO1, RSU1, RTL5, RTN4, RTN4IP1, RUFY2, RUNX2, RUSC2,
S100A2, SAAL1, SACK1H, SAT2, SAXO6, SBF2, SCAMP5, SCARB2, SCCPDH, SCIN, SCMH1, SCN8A, SCOC, SDC1, SDHB, SEC24D, SEC31B, SEMA3A, SERGEF, SERPINH1, SESN1, SESN3, SETD4, SETMAR, SFT2D2,
SFXN3, SFXN5, SGCA, SGCB, SGO1, SH3RF3, SH3TC2, SHCBP1, SHF, SHISA4, SHMT2, SHPK, SIL1, SIRT5, SKA2, SKAP1, SLC17A5, SLC1A3, SLC22A23, SLC25A13, SLC25A15, SLC25A20, SLC25A30, SLC25A35, SLC25A4,
SLC26A1, SLC27A5, SLC29A1, SLC2A8, SLC31A1, SLC33A2, SLC35A1, SLC37A4, SLC38A12, SLC38A6, SLC38A9, SLC39A11, SLC40A1, SLC41A3, SLC43A3, SLC45A3, SLC48A1, SLC50A1, SLC67A1, SLC6A12, SLC7A8, SLC9A9, SLF1, SLX4IP, SMARCA1,
SMARCAD1, SMC1A, SMC2, SMC4, SMIM1, SMIM11, SMOX, SMPD3, SMYD4, SNAPIN, SNCB, SNTA1, SNTB1, SNX7, SOD1, SORBS3, SORD, SOX4, SPA17, SPAG5, SPAST, SPATA20, SPATS2, SPATS2L, SPC25,
SPDL1, SPECC1L, SPEM1, SPG21, SPIC, SPICE1, SPNS2, SPOCK2, SPP1, SPR, SPTBN1, SPTBN2, SPTBN4, SRBD1, SRD5A1, SRGAP1, SRL, SRM, SRP14, SSR3, ST14, ST3GAL5, ST8SIA5, STAB1, STAG3,
STAP1, STAR, STARD6, STARD7, STK36, STMN1, STMP1, STN1, STON2, STRIP2, STX12, STXBP4, STXBP6, SUCLG1, SUMF2, SUV39H1, SVBP, SYCE2, SYNGAP1, SYNGR1, TACR2, TAF7, TAMM41, TANC1, TARBP1,
TARBP2, TBC1D16, TBC1D19, TBCB, TBCCD1, TBCD, TBCEL, TBCK, TC2N, TCAF1, TCEAL8, TCF19, TCHP, TCP11L1, TCTA, TCTN1, TCTN2, TDP1, TENT5B, TEX35, TFAP4, TGDS, TGFBR3, THBD, THBS2,
THRA, THRB, THYN1, TICRR, TIMCC, TINAGL1, TIPRL, TJP3, TK1, TLCD3B, TM4SF1, TM7SF3, TMCC3, TMED3, TMED4, TMEM106B, TMEM106C, TMEM109, TMEM132B, TMEM134, TMEM144, TMEM147, TMEM14A, TMEM161A, TMEM201,
TMEM205, TMEM209, TMEM215, TMEM231, TMEM25, TMEM26, TMEM37, TMEM45A, TMEM51, TMEM62, TMEM8B, TMEM9, TMLHE, TMPO, TMTC1, TMTC3, TMX3, TNFRSF11A, TNFRSF21, TNFSF18, TNPO1, TONSL, TOP2A, TP53I13, TPD52,
TPK1, TPX2, TRAF5, TRAPPC1, TREM2, TREML1, TRIM2, TRIM45, TRIM47, TRIP13, TROAP, TRPM2, TRPV2, TSEN15, TSLIG3A, TSPAN11, TSPAN12, TSPAN4, TSPOAP1, TSPYL2, TST, TTBK2, TTC21B, TTC39A, TTC7B,
TTC8, TTC9, TTF2, TTLL4, TTYH1, TUBA1A, TUBA1B, TUBA1C, TUBAL3, TUBB, TUBB2B, TUBB3, TUBB4A, TUBB6, TUBG1, TUBG2, TUBGCP4, TUBGCP5, TUFM, TUSC1, TUT4, TWSG1, TXNRD3, TYMS, UACA,
UAP1L1, UBASH3B, UBE2C, UBE2T, UBQLN4, UBXN11, UHRF1, ULK2, UNC119, UNC13B, UNG, UQCC2, UQCR11, UQCRC2, USHBP1, USP14, USP46, USP54, VAMP3, VASN, VAT1, VCAM1, VEGFB, VGLL4, VKORC1L1,
VMA21, VMAC, VOPP1, VPS28, VPS45, VSIG4, VWA1, VWA5A, VWA8, WASHC3, WBP1, WDHD1, WDR19, WDR54, WDSUB1, WFIKKN1, WFS1, WNK2, WNK4, WRN, WSCD2, WWOX, WWP1, WWTR1, XPNPEP2,
XPOT, XRCC1, XRCC5, XYLB, XYLT2, YBEY, ZBED5, ZBTB38, ZBTB4, ZC2HC1A, ZC3H6, ZC3H7B, ZDHHC1, ZDHHC15, ZDHHC6, ZFHX2, ZFP1, ZFP62, ZFYVE19, ZGRF1, ZKSCAN8, ZMAT3, ZMPSTE24, ZMYM3, ZMYM4,
ZNF219, ZNF248, ZNF25, ZNF280B, ZNF3, ZNF32, ZNF358, ZNF362, ZNF367, ZNF398, ZNF420, ZNF48, ZNF512, ZNF532, ZNF575, ZNF652, ZNF664, ZNF689, ZNF696, ZNF770, ZNF775, ZNF786, ZNHIT1, ZSCAN26

Gene set: PMC4065264-supp G3.113.009936 TableS5.xls-Down-regulated Genes MIM-Gene ID
Study: PMC4065264
